Organism: Gallus gallus
Source: miRDB v6.0
Method: targets predicted by MirTarget, scored from 50 to 100; a score above 80 is most likely real

Predicted targets, score 80 to 90 (116):
- LRRC2 (leucine rich repeat containing 2)
- CPEB4 (cytoplasmic polyadenylation element binding protein 4)
- MPLKIP (M-phase specific PLK1 interacting protein)
- ZNF385D (zinc finger protein 385D)
- SEC23IP (SEC23 interacting protein)
- EPHA6 (EPH receptor A6)
- PLCL2 (phospholipase C like 2)
- MAP1A (microtubule associated protein 1A)
- SLC6A14 (solute carrier family 6 member 14)
- CMC1 (C-X9-C motif containing 1)
- MIB1 (mindbomb E3 ubiquitin protein ligase 1)
- PLIN2 (perilipin 2)
- CDK5RAP1 (CDK5 regulatory subunit associated protein 1)
- LRP12 (LDL receptor related protein 12)
- CEP135 (centrosomal protein 135)
- DLG5 (discs large MAGUK scaffold protein 5)
- XRN1 (5'-3' exoribonuclease 1)
- POMP (proteasome maturation protein)
- OMG (oligodendrocyte myelin glycoprotein)
- FLRT2 (fibronectin leucine rich transmembrane protein 2)
- SELENOS (selenoprotein S)
- RAB5C (RAB5C, member RAS oncogene family)
- LACTBL1 (lactamase beta like 1)
- SOD1 (superoxide dismutase 1, soluble)
- ZFC3H1 (zinc finger C3H1-type containing)
- TMCO3 (transmembrane and coiled-coil domains 3)
- VGLL3 (vestigial like family member 3)
- SAMD9L (sterile alpha motif domain containing 9 like)
- CAPN6 (calpain 6)
- GRIA4 (glutamate ionotropic receptor AMPA type subunit 4)
- SFRP2 (secreted frizzled related protein 2)
- EIF6 (eukaryotic translation initiation factor 6)
- TC2N (tandem C2 domains, nuclear)
- CAST (calpastatin)
- NQO2 (NAD(P)H quinone dehydrogenase 2)
- NKAIN3 (Na+/K+ transporting ATPase interacting 3)
- UBR1 (ubiquitin protein ligase E3 component n-recognin 1)
- AP3M2 (adaptor related protein complex 3 mu 2 subunit)
- ANK3 (ankyrin 3)
- TMEM204 (transmembrane protein 204)
- CYBRD1 (cytochrome b reductase 1)
- ABCB7 (ATP binding cassette subfamily B member 7)
- DPYD (dihydropyrimidine dehydrogenase)
- LMOD2 (leiomodin 2)
- FNDC3B (fibronectin type III domain containing 3B)
- RBP1 (retinol binding protein 1)
- FCHO2 (FCH domain only 2)
- TPPP (tubulin polymerization promoting protein)
- METTL4 (methyltransferase like 4)
- BRD3 (bromodomain containing 3)
- GINS3 (GINS complex subunit 3)
- RP2 (RP2 activator of ARL3 GTPase)
- ZNF830 (zinc finger protein 830)
- LOC107049580 (bolA-like protein 1)
- GSPT2 (G1 to S phase transition 2)
- XPO1 (exportin 1)
- CSNK2A2 (casein kinase 2 alpha 2)
- NUDT19 (nudix hydrolase 19)
- PPP1R17 (protein phosphatase 1 regulatory subunit 17)
- HMBS (hydroxymethylbilane synthase)
- FAM91A1 (family with sequence similarity 91 member A1)
- C12orf75 (chromosome 12 open reading frame 75)
- SACS (sacsin molecular chaperone)
- ANKIB1 (ankyrin repeat and IBR domain containing 1)
- SEC63 (SEC63 homolog, protein translocation regulator)
- HRH3 (histamine receptor H3)
- RFX7 (regulatory factor X7)
- KCNK7 (potassium two pore domain channel subfamily K member 7)
- ATVR1 (serine/threonine-protein kinase receptor)
- CSMD1 (CUB and Sushi multiple domains 1)
- LRP1B (LDL receptor related protein 1B)
- TUBB1 (tubulin beta 1 class VI)
- DCP1B (decapping mRNA 1B)
- BYSL (bystin like)
- PWP1 (PWP1 homolog, endonuclein)
- SLC39A9 (solute carrier family 39 member 9)
- KPNB1 (karyopherin subunit beta 1)
- KAT2B (lysine acetyltransferase 2B)
- FAM3C (family with sequence similarity 3, member C)
- VPS37A (VPS37A subunit of ESCRT-I)
- PABPC1 (poly(A) binding protein cytoplasmic 1)
- MPDZ (multiple PDZ domain protein)
- PCNT (pericentrin)
- TMEM192 (transmembrane protein 192)
- CEMIP2 (cell migration inducing hyaluronidase 2)
- HSF3 (heat shock factor protein 3)
- CCAR1 (cell division cycle and apoptosis regulator 1)
- NUP62CL (nucleoporin 62 C-terminal like)
- SPRY1 (sprouty RTK signaling antagonist 1)
- IPCEF1 (interaction protein for cytohesin exchange factors 1)
- GDA (guanine deaminase)
- CUL4B (cullin 4B)
- C5orf15 (C5orf15 homolog)
- PRMT1 (protein arginine methyltransferase 1)
- NR5A2 (nuclear receptor subfamily 5 group A member 2)
- DIPK2A (divergent protein kinase domain 2A)
- CPSF6 (cleavage and polyadenylation specific factor 6)
- ATP10B (ATPase phospholipid transporting 10B (putative))
- DPM1 (dolichyl-phosphate mannosyltransferase subunit 1, catalytic)
- RALGPS1 (Ral GEF with PH domain and SH3 binding motif 1)
- MFAP3L (microfibrillar associated protein 3 like)
- KYAT3 (kynurenine aminotransferase 3)
- WBP4 (WW domain binding protein 4)
- CEP57 (centrosomal protein 57)
- STARD9 (StAR related lipid transfer domain containing 9)
- SDK1 (sidekick cell adhesion molecule 1)
- NR1H3 (nuclear receptor subfamily 1 group H member 3)
- CCSER1 (coiled-coil serine rich protein 1)
- AEN (apoptosis enhancing nuclease)
- BUD31 (BUD31 homolog)
- PHKB (phosphorylase kinase regulatory subunit beta)
- SNX29 (sorting nexin 29)
- CYSLTR1 (cysteinyl leukotriene receptor 1)
- PTDSS1 (phosphatidylserine synthase 1)
- CYP4V2 (cytochrome P450 family 4 subfamily V member 2)
- NDST3 (N-deacetylase and N-sulfotransferase 3)

Predicted targets, score 90 to 100 (61):
ADAM10, AMOTL1, ARHGAP5, ARK2N, CDCA4, CDH18, CSRNP1, CTTNBP2, DCP1A, DGKB, DHRS3, ELAVL4, EVC2, FBXL5, FHOD3, FNDC7, FUT9, GABBR2, GABRA2, GPCPD1, HOOK3, IKZF5, INO80D, JCHAIN, KCNB2,
LOC771560, LRP6, LYG4, MBLAC2, MED26, MMD, MTMR9, MYCT1, NAPEPLD, NBEA, NSG1, OTOA, PAK3, PCDH10, PPM1L, PPP2R5E, QTRT2, RAP1GAP2, RBM12, RGS1, SIM1, SLC35F5, SPAG9, TATDN1, TCERG1,
TOX3, TRAF6, UBE2D1, USP33, WDR27, WDR77, XKR4, ZBED4, ZDHHC21, ZNF423, ZNF503

Transcript models since retired from RefSeq, score 80 or more (138):
- XM_015284429
- XM_015299023
- XM_015295540
- XM_015294561
- XM_015290707
- XM_015288463
- XM_015295820
- XM_015290132
- XM_015288464
- XM_015299252
- XM_015284938
- XM_015294103
- XM_015283147
- XM_015296671
- XM_015287486
- XM_004940506
- XM_004940501
- XM_015280708
- XM_015280557
- XM_015294302
- XM_015295544
- XM_015285129
- XM_015295547
- XM_015290892
- XM_004940500
- XM_015292400
- XM_015280558
- XM_004935284
- XM_015290127
- XM_015281443
- XM_004940505
- XM_015277530
- XM_015278278
- XM_015280094
- XM_015299022
- XM_015294559
- XM_015280560
- XM_015294102
- XM_015285483
- XM_004935074
- XM_015289222
- XM_015289938
- XM_015281876
- XM_015281879
- XM_015283709
- XM_015273596
- XM_015280341
- XM_015280110
- XM_015284942
- XM_004949600
- XM_015280113
- XM_015288829
- XM_015295542
- XM_015287892
- XM_015295815
- XM_416834
- XM_015276360
- XM_015295816
- XM_003642995
- XM_015294053
- XM_004947083
- XM_015278437
- XM_015279854
- XM_414903
- XM_015290131
- XM_004940502
- XM_015280559
- XM_015280105
- XM_015285802
- XM_015284941
- XM_015299021
- XM_015290948
- XM_015284689
- XM_015291661
- XM_421634
- XM_414141
- XM_015299020
- XM_015284939
- XM_015284667
- XM_015295541
- XM_015295543
- XM_015281877
- XM_004949410
- XM_015295548
- XM_015273603
- XM_015285389
- XM_015283220
- XM_015295821
- XM_015288010
- XM_015294105
- XM_015280450
- XM_015298349
- XM_015287487
- XM_015282433
- XM_015278277
- XM_015282354
- XM_015284940
- XM_015292118
- XM_015289456
- XM_004945303
- XM_015280344
- XM_015294560
- XM_015284690
- XM_015284687
- XM_015290950
- XM_015295819
- XM_015276923
- XM_015290952
- XM_015284827
- XM_015283921
- XM_015272717
- XM_015274672
- XM_015275956
- XM_015282353
- XM_015284937
- XM_015290133
- XM_004942982
- XM_015284688
- XM_015282979
- XM_015290134
- XM_004940510
- XM_015295818
- XM_015282357
- XM_015296498
- XM_015280562
- XM_015294018
- XM_015277523
- XM_015273607
- XM_004942560
- XM_015287489
- XM_015274725
- XM_015276127
- XM_015273601
- XM_015295817
- XM_015285315
- XM_004935286
- XM_015293738
- XM_015293739

microRNA: gga-miR-7469-5p
